GO term: telomerase RNA stabilization
Species: Rattus norvegicus
Database: Gene Ontology annotations
Description: Prevention of degradation of telomerase RNA (TERC) molecules.
Identifier: GO:0090669
Synonyms: TERC stabilization
Parent terms: is a RNA stabilization
Aspect: biological process
Evidence codes: IEA electronic annotation; ISO sequence orthology

Genes annotated directly (4):
- Naf1 (nuclear assembly factor 1 ribonucleoprotein): involved in, ISO
- Dhx36 (DEAH-box helicase 36): involved in, IEA; ISO
- Parn (poly(A)-specific ribonuclease): involved in, IEA; ISO
- Dkc1 (dyskerin pseudouridine synthase 1): involved in, ISO
